microRNA set: Small cell lung cancer
Species: Homo sapiens
Database: miEAA, miRPathDB KEGG mature

microRNAs (113):
hsa-let-7a-3p, hsa-miR-101-3p, hsa-miR-106a-5p, hsa-miR-10b-5p, hsa-miR-124-3p, hsa-miR-1258, hsa-miR-125a-5p, hsa-miR-125b-5p, hsa-miR-126-3p, hsa-miR-133b, hsa-miR-135a-5p, hsa-miR-138-5p, hsa-miR-139-5p, hsa-miR-143-3p, hsa-miR-144-5p, hsa-miR-146a-5p, hsa-miR-146b-5p, hsa-miR-148a-3p, hsa-miR-150-3p, hsa-miR-151a-5p, hsa-miR-152-3p, hsa-miR-153-3p, hsa-miR-155-3p, hsa-miR-155-5p, hsa-miR-15a-5p,
hsa-miR-15b-5p, hsa-miR-16-1-3p, hsa-miR-16-5p, hsa-miR-17-5p, hsa-miR-184, hsa-miR-193a-3p, hsa-miR-193b-3p, hsa-miR-195-5p, hsa-miR-196b-5p, hsa-miR-199a-3p, hsa-miR-199a-5p, hsa-miR-19a-3p, hsa-miR-200a-3p, hsa-miR-200b-3p, hsa-miR-200c-3p, hsa-miR-200c-5p, hsa-miR-203a-3p, hsa-miR-203a-5p, hsa-miR-205-5p, hsa-miR-2054, hsa-miR-206, hsa-miR-20a-5p, hsa-miR-20b-5p, hsa-miR-21-5p, hsa-miR-214-3p,
hsa-miR-22-3p, hsa-miR-221-3p, hsa-miR-223-3p, hsa-miR-23a-3p, hsa-miR-23b-3p, hsa-miR-26a-5p, hsa-miR-26b-5p, hsa-miR-28-3p, hsa-miR-2861, hsa-miR-29a-3p, hsa-miR-29b-3p, hsa-miR-29c-3p, hsa-miR-302a-5p, hsa-miR-3144-3p, hsa-miR-34a-3p, hsa-miR-34a-5p, hsa-miR-34b-3p, hsa-miR-34b-5p, hsa-miR-34c-5p, hsa-miR-3671, hsa-miR-378a-3p, hsa-miR-3919, hsa-miR-3940-3p, hsa-miR-422a, hsa-miR-424-5p,
hsa-miR-425-5p, hsa-miR-4272, hsa-miR-429, hsa-miR-448, hsa-miR-449a, hsa-miR-449b-5p, hsa-miR-451a, hsa-miR-452-5p, hsa-miR-4524a-5p, hsa-miR-4524b-5p, hsa-miR-4643, hsa-miR-4720-3p, hsa-miR-4720-5p, hsa-miR-4789-3p, hsa-miR-4799-3p, hsa-miR-486-5p, hsa-miR-494-3p, hsa-miR-497-5p, hsa-miR-503-5p, hsa-miR-518c-3p, hsa-miR-5197-5p, hsa-miR-519d-3p, hsa-miR-524-5p, hsa-miR-541-5p, hsa-miR-5588-5p,
hsa-miR-574-3p, hsa-miR-622, hsa-miR-638, hsa-miR-646, hsa-miR-6838-5p, hsa-miR-6894-5p, hsa-miR-7-5p, hsa-miR-708-5p, hsa-miR-891b, hsa-miR-892b, hsa-miR-9-3p, hsa-miR-922, hsa-miR-98-5p
